Organism: Homo sapiens
Source: Harmonizome dataset PFOCR Pathway Figure Associations 2023
Set type: pathway

Genes (12):
- ACO1 (aconitase 1)
- ADH4 (alcohol dehydrogenase 4 (class II), pi polypeptide)
- ENO1 (enolase 1)
- ENO2 (enolase 2)
- ERG (ETS transcription factor ERG)
- GLG1 (golgi glycoprotein 1)
- GPD1 (glycerol-3-phosphate dehydrogenase 1)
- GPD2 (glycerol-3-phosphate dehydrogenase 2)
- IDH1 (isocitrate dehydrogenase (NADP(+)) 1)
- MDH2 (malate dehydrogenase 2)
- PES1 (pescadillo ribosomal biogenesis factor 1)
- PGK1 (phosphoglycerate kinase 1)

Gene list: PMC2976306__F7
Changes in gene expression in central carbon metabolism (A) and ergosterol synthesis (B) (Pathway Figure Optical Character Recognition, )
Study: PMC2976306
Link: https://pfocr.wikipathways.org/figures/PMC2976306__F7.html
